microRNA set: entry of viral genome into host nucleus through nuclear pore complex via importin (GO:0075506)
Species: Mus musculus
Database: miEAA, GO Annotations indirect mature

microRNAs (3):
mmu-miR-26a-5p mmu-miR-26b-5p mmu-miR-7b-5p
